siRNA binding
Caenorhabditis elegans, Gene Ontology annotations

Binding to a small interfering RNA, a 21-23 nucleotide RNA that is processed from double stranded RNA (dsRNA) by an RNAse enzyme.

Identifier: GO:0035197
Synonyms: small interfering RNA binding
Parent terms: is a regulatory RNA binding
Aspect: molecular function
Evidence codes: IBA biological aspect of ancestor; IDA direct assay

Genes annotated directly (5):
- ergo-1 (Piwi domain-containing protein;Piwi-like protein ergo-1): enables, IDA PMID:22548001
- Y75B8A.31 (FAM172 family protein homolog Y75B8A.31): contributes to, IBA
- rde-1 (Piwi domain-containing protein): enables, IDA PMID:17110334; IDA PMID:19151723
- nrde-3 (Nuclear RNAi defective-3 protein): enables, IDA PMID:18653886; IDA (has input odr-1) PMID:23993094
- rde-4 (DRBM domain-containing protein): enables, IBA
